N-acetylglucosaminyltransferase I (NAGAT1)
Therapeutic Target Database, patented-recorded target

Gene: MGAT1
Synonyms: N-glycosyl-oligosaccharide-glycoprotein N-acetylglucosaminyltransferase I; MGAT; GlcNAc-T I; GNT-I; GLCT1; GGNT1; Alpha-1,3-mannosyl-glycoprotein 2-beta-N-acetylglucosaminyltransferase
EC number: EC 2.4.1.101
Function: Initiates complex N-linked carbohydrate formation. Essential for the conversion of high-mannose to hybrid and complex N-glycans.

Drugs by highest clinical status
Patented: US9656955, Example 652 (inhibitor); US9586945, 1 (inhibitor); US9586945, 19a (inhibitor); US9586942, 2 (inhibitor); US9656955, Example 540 (inhibitor); US9586942, 16 (inhibitor); US9586942, 3* (inhibitor); US9656955, Example 351 (inhibitor); US9586945, 5 (inhibitor)
